Organism: Homo sapiens
Source: Harmonizome dataset GO Biological Process Annotations 2023
Set type: biological process
Association: gene-biological process associations from curated gene annotations
Measurement: association by literature curation

Genes (54):
TEX19, CCDC182, SRD5A2, NUP107, MKKS, GATA6, NR0B1, GATA1, WT1, NR2F2, FGF9, DNAAF11, NCOA4, ADAM32, UTF1, ADAM21, IRX5, WNT4, MEA1, INHBA, FSHR, LRP2, WNT2B, SOX15, CGB3,
ADAM30, GATA3, SOX9, BASP1, TFAP2C, RBMY1B, SIX4, BIK, NR5A1, SOX8, MAMLD1, FGF8, PRKACG, LHCGR, KIT, KITLG, ADAM17, SALL1, ZFP42, CSDE1, TGFB2, WNT5A, MSH2, AKR1C3, ADAM2,
ADAM20, ADAM29, AKR1B1, GATA4

Set: gonad development
The process whose specific outcome is the progression of the gonad over time, from its formation to the mature structure. The gonad is an animal organ that produces gametes; in some species it also produces hormones. (Gene Ontology, GO_0008406)
Link: http://amigo.geneontology.org/amigo/term/GO_0008406
